Transcription factor: REXO4 (RNA exonuclease 4)
Species: Homo sapiens
Database: ChEA3 tissue library, liver
Content: genes co-expressed with the factor in samples of this tissue

Co-expressed genes (300):
DDX49, RRP9, CCDC137, ZMYND19, SURF6, SLX9, FTSJ3, ATAD3A, WDR46, GTF3C5, ABCF1, DDX54, EIF3B, PSMD3, PPM1G, CCT7, RRP1, NELFB, SRM, ALYREF, IPO4, NOC2L, PDAP1, AATF, CIZ1,
TRIM28, PRPF19, DHX37, PRPF6, ADRM1, STIP1, MED22, RPL35, TRAF2, TRMT61A, CCT3, RBM42, BYSL, PRDM12, SMYD5, TMEM201, VARS1, NPM3, MYBBP1A, FARSA, SSNA1, TAF6, EDF1, ZNF777, FBL,
CCDC124, COASY, TUSC2, DHX30, TMEM250, SGTA, EIF3G, USP5, NOP2, TRAIP, ZNF787, U2AF2, FAM50A, YDJC, DOHH, EFTUD2, RPL8, TEDC2, ESS2, EHMT2, BRMS1, GPKOW, TPD52L2, RPL27, LONP1,
SURF2, ZBTB12, MCRS1, ENTR1, MRPL12, HNRNPM, SAC3D1, NUDC, ATAD3B, SART1, TWNK, BABAM1, SPSB2, EIF5A, DDX31, DDX27, CCDC71, DNLZ, HSF1, ZNF579, SNRPB, PQBP1, TCOF1, MRGBP, PIK3R2,
PIAS4, RABL6, SPINDOC, PSMC3IP, TIMM44, RAB35, MAP2K2, BOP1, KHSRP, TMEM115, DPH2, CCDC86, TEAD4, PELP1, NME2, CTB-50L17.10, RALY, SENP3, CEP131, WDR4, ABCF2, PTBP1, RECQL4, PGP, PODXL2,
NSMF, NLE1, AHSA1, GPATCH3, ARFGAP1, ELAC2, DNAAF5, AP5Z1, NOC4L, NCLN, CCT6A, GSK3A, ZNF282, DVL2, SOX12, IRAK1, CCDC51, POLD1, GPS1, SRP68, NDOR1, SNAPC4, THAP4, NUCLEOLIN, YBX1,
DRAP1, SMARCB1, HSD17B1, MAF1, AIFM2, ZBTB9, PPP6R1, FOXK2, YKT6, SMPD4, PPP4C, RRP1B, DDA1, TSSK6, NOL7, STK32C, RRS1, PES1, HROB, PRMT1, PPP1R14B, TUBG1, APC2, GALR2, PHB1,
TSSK5P, TNIP2, HNRNPAB, PGAM5, NR2C2AP, URM1, CDK16, FGFBP3, LAS1L, SNX8, PPAN, SLC26A6, GTF2F1, PFDN6, B3GAT3, TKT, PKN3, MED24, ATP13A1, TOMM40, ARHGAP39, WDR5, IP6K1, NME1, DHX16,
C19orf47, RAB5C, DDX23, TSR3, APEX2, PTGES2, RPUSD1, QSOX2, NT5C3B, CDC6, NONO, FLYWCH2, SH3GL1, SMG5, RPL27A, SF3B2, ENTREP3, TONSL, TRMT1, UBA52, GCN1, MYBL2, CDT1, PSMD2, COX10,
RAB5IF, PYCR1, NELFE, TBL3, PUSL1, PRCC, NAA10, ACTR5, FOXM1, LYPLA2, CHERP, CAD, RNASEH2A, DAP3, CBX2, GMEB2, SCAF1, GJD3, RPS21, NOL6, SLC39A7, RPLP1, SF3A3, PSMC5, UBQLN4,
NMT1, SLC52A2, BORCS8-MEF2B, SNRNP200, NFKBIL1, XRCC6, TPRA1, ZNF628, PDCD11, RBM15B, C1orf35, FDX2, UBE2M, CCT5, NACC1, UTP14A, MRPS34, ADISSP, FIZ1, MZT2B, CHST10, BAG6, GTPBP3, PLOD3, QARS,
RAD54L, CCT4, CHMP4B, ZNF428, MYPOP, GNB1L, RUVBL1, LRRC59, SEC13, INTS1, DMAC2, PPP1R37, CERS1, KIF7, SNRPA, PSMC3, DDX56, IMP4, RPS10, RP11-573D15.1, MRPL4, UNG, PAGR1, ISL2, HSP90AB1
